Mitotic Telophase/Cytokinesis
Homo sapiens, Harmonizome dataset Reactome Pathways 2014

Link: http://www.reactome.org/PathwayBrowser/#/R-HSA-68884
Set type: pathway

Genes (14):
STAG1, KIF20A, PDS5A, PDS5B, MAU2, STAG2, KIF23, WAPL, SMC3, NUDC, NIPBL, PLK1, RAD21, SMC1A
